Phenotype: decreased circulating interleukin-5 level
Species: Mus musculus
Database: Mouse Genome Informatics, Mammalian Phenotype annotations of single-gene genotypes
Description: reduction in the amount in the blood of a cytokine that promotes differentiation and activation of eosinophils; it also triggers activated B-cells to differentiate into immunoglobulin-secreting cells
Identifier: MP:0008627
Synonyms: decreased circulating B-cell growth factor-II level; decreased circulating BCGF-II level; decreased circulating eosinophil differentiation factor level; decreased circulating IL-5 level; decreased circulating IL5 level; decreased circulating T-cell replacing factor level
Parent terms: is a abnormal circulating interleukin-5 level; is a decreased circulating interleukin level; is a decreased interleukin-5 level

Genes whose perturbation gives this phenotype (4):
- Nlrp3 (NLR family, pyrin domain containing 3): Nlrp3<tm3.1Hhf>/Nlrp3<+> PMID:22558291
- Il5 (interleukin 5): Il5<tm1.1(icre)Lky>/Il5<+> PMID:24037376
- Tcra-J (T cell receptor alpha, joining region): Tcra-J<tm1Tgi>/Tcra-J<tm1Tgi> PMID:12902459
- Card11 (caspase recruitment domain family, member 11): Card11<tm1Xav>/Card11<tm1Xav> PMID:16751370
